# GLIS3 (GLIS family zinc finger 3)

Organism: Homo sapiens
Source: ChEA3 tissue library, skin
Content: genes co-expressed with the factor in samples of this tissue

Co-expressed genes (300):
ALPK2, TMEM44, MYLK, MASP1, SELENOM, PRR16, CALD1, FARP1, SCN8A, LAYN, MAP1A, PAPSS2, NID2, WNT5A, VEGFC, BAG2, DAB2, SEC31A, MEIS1, FMN2, IFITM2, ALDH3B1, CDC42EP3, LAT2, CACNA1C,
CALU, FBXL7, MSRB3, DNAJC24, DRAM1, THBS1, LGALS1, TGFB1I1, CLIP3, NAIF1, S1PR3, DACT3, FAP, ZNF843, NEK10, DENND2A, RP11-382D8.5, SLC6A20, OR13I1P, RBFOX2, SEPTIN11, FNDC3B, KCNA7, PKIG, GLT8D2,
PRKCA, VWCE, ZNF226, FBLN5, DSEL, NEXN, LOXL3, IFT20, ZEB1, STARD13, INMT, HSPE1P10, VAMP5, ST3GAL2, AARD, TMEM263, SLAMF6, ASAP1, FOXL2NB, RAI14, DDR2, ARF4, THEM4, HECW1, RECK,
CEMIP, TRMT10B, DZIP1, MAPDA, RP11-342L8.2, CFL2, CREB3L1, RPL3P6, P3H1, ORAI2, SNX22, CLMP, A1BG, C8orf34, RP11-178D12.2, PARVA, IAPP, TEKT4P2, PCOLCE, STRA6, GPX8, SEPTIN14P17, LOXL1, FKBP11, CFAP97D1,
MRGPRF, IYD, CTD-2319I12.3, ADAMTS12, NPHP3, PCDHGA6, GRK5, NNMT, AFAP1, SPRED3, RP11-483G21.3, PIP5KL1, FAM197Y2, NIBAN3, PCDH18, RPS27L, CTD-2230M5.3, SGCB, BACE1, RP11-124D2.7, RHOBTB3, CFAP107, CCDC102B, RP11-206L10.17, NYAP2,
CNTNAP1, PDGFRA, KCNMA1, AC156455.2, KCNN1, FOXF2, ABCB9, GUSBP4, PDE4A, SRGAP1, CSMD2, HSPD1P11, RP11-263C24.3, INPP5B, FLT3LG, HERC2P3, PLEKHG2, HLA-L, MAGED1, TMEM130, GGT5, CTD-2521M24.4, RILPL2, CRIM1, RP11-75A9.3,
CCDC142, CD248, SGIP1, AHRR, TBX5, TPM1, TMEM106A, CH17-39B16.2, RPS6P20, TBC1D27P, CEACAM8, MOV10L1, CDH11, AC008280.1, AC016582.2, GRIK2, LIMS2, DNAJC22, SLC7A14, EXT1, FAM114A1, SLC26A8, ARID5B, NBPF2P, CD33,
FERMT2, CDC42BPA, THY1, MXRA8, C1orf198, FAM106A, TWSG1, COG1, NBPF3, SGCE, SVOP, BDKRB2, CALM2P2, ZNF619, RBPMS, CYP3A43, ETF1P2, REXO2, CTC-250P20.2, MINDY4, AC063976.7, PGAM1P5, HERC2P5, CYP17A1, F2RL3,
NID1, RP11-566K19.12, LMOD1, NUMBL, RP11-153I24.5, GRM7, HERC2P8, OR10A2, RP11-229P13.2, ETNPPL, HCAR1, EML1, APBA1, WDR97, MRPL40, HEG1, NR2F1, ZCCHC24, PRORY, RP11-551L14.4, CH17-5A7.1, ASPH, DENND2B, PTX3, RP11-454F8.2,
RPL29P25, SPACA6, VGLL3, ADM, HSCB, RP1-76C18.1, OR7E94P, ANXA5, CDH8, CAP2, PNLIPRP1, LRP12, FAM86DP, TPM2, PRAM1, RP11-288E14.2, CAPN5, ENPP6, STMND1, EFEMP2, CHRM5, SNRPEP3, AC007679.1, CCBE1, OAF,
CAPS, ARNT2, AP005901.1, AC078899.1, AC105339.1, TRAM2, RP11-252A24.2, FUT8, NPC1L1, TWIST1, KCNN2, MEFV, IRAG1, RIPOR3, MDS2, MRLN, DDX19A, NRSN2, AC073551.1, RAB3B, ZSCAN5A, TRIM73, MPV17, CDH18, GS1-124K5.2,
C5AR2, VIPR2, NUCB2, C12orf75, AC111200.2, CHN1, NRP1, LRRD1, KIAA2012, FBN1, ADAMTS2, SMIM10, ODCP, IL12RB1, SERPINB6, PRRX2, RSPH10B2, ACTG1P9, BST1, MIA2, ATP1A4, WHAMMP3, TBX4, DRC12, KIRREL3
